# heart block

Organism: Homo sapiens
Source: Harmonizome dataset GWASdb SNP-Phenotype Associations
Set type: phenotype
Association: gene-phenotype associations by manual GWAS curation
Measurement: genetic association by data aggregation from genome-wide association and other genetic association studies

Impaired conduction of cardiac impulse occurring anywhere along the conduction pathway. (Human Phenotype Ontology, HP_0012722)

Genes (148):
MYH6, KIAA1755, CD46, CCDC141, SYT10, FADS1, CHRM2, NKX2-5, CEP85L, FNDC3B, RFX4, CPNE8, TFPI, RBFOX1, FAM149B1, PDE11A, CPNE5, TMEM135, PADI3, SLC35F1, ACTN4, CNTN5, GIGYF1, KCNMA1, LNPK,
CLCNKA, OSBP2, DCP1A, SERPINI1, SMAD3, TMEM132D, DAB2IP, FABP7, CA10, EFNA5, ARRB1, PRKG1, MAPK1, ZNF385D, ST8SIA2, DOCK4, ITPR2, MAGI1, CHD6, CMYA5, KIAA1549L, PIEZO2, CTNNA2, ELAVL2, TP73,
WDR86, LGALS4, CNPY3, HOMEZ, LDAH, RASGRF1, ARHGEF3, NCEH1, TK1, PTK2, MYH11, MAP2, ANKRD33B, CDH4, MBD5, ZFPM2, CACNA1C, PARP12, VWA3B, GALNT17, EBF1, SLC38A8, CSMD1, RALYL, TENM4,
P2RX7, HS3ST4, MCPH1, LAMA1, KLHL21, MTPN, GABRR1, SEC31B, KLHL1, TCF21, ALK, TGFB2, LINGO2, TMEM87B, ITGA1, NCOA1, MAP3K5, CACNB2, PPP2R2B, ITGA9, SERPINB11, HSD17B12, CYFIP2, RAB40C, EML6,
ACTA2, SGCZ, ALG9, TCF7L1, NKAIN2, PIGQ, SSUH2, LAMB1, PPM1H, FAS, TMEM232, RNLS, ANTXR1, ZNF516, TNFRSF10D, CLMN, AGPAT5, CPQ, NCALD, TRIM67, OPCML, DLG2, GRM5, VAV3, ACYP2,
TRPM5, FAXC, PIP5K1B, SULT2A1, IDE, ATP1A2, SDHA, SPEG, ADORA3, SPEN-AS1, CRYAB, CENPO, TAFA2, SCN10A, NACA, PRPF3, NCKIPSD, IP6K2, MMS19, MSI1, PPP4C, NAE1, SLC25A20

Link: http://jjwanglab.org/gwasdb/gwasdb2/gwasdb2/go_trait/HP:0012722
